PRAMEF11
Homo sapiens, miEAA, miRTarBase mature

microRNAs (14):
hsa-miR-181c-5p, hsa-miR-10b-3p, hsa-miR-892c-5p, hsa-miR-1250-3p, hsa-miR-181a-5p, hsa-miR-5100, hsa-miR-181b-5p, hsa-miR-6777-3p, hsa-miR-4262, hsa-miR-517-5p, hsa-miR-4305, hsa-miR-181d-5p, hsa-miR-3942-3p, hsa-miR-5684
